Phenotype: sperm flagellum
Species: Drosophila melanogaster
Database: FlyBase phenotype annotations (phenotypic class, or the anatomical structure affected)

Genes whose perturbation gives this phenotype (4):
- Tssk (Testis-specific serine/threonine kinase): Tssk<KO> PMID:37149634
- Bug22 (Basal body up regulated gene 22): Bug22<KO> PMID:24414207
- cmb (combover): cmb<KO> PMID:40396915
- CNT1 (Concentrative nucleoside transporter 1): CNT1<FD> PMID:36105362
